Organism: Caenorhabditis elegans
Source: Alliance of Genome Resources disease annotations
Evidence codes: IEA electronic annotation

Associated genes (1):
- met-1 (Histone-lysine N-methyltransferase): implicated via orthology, IEA based on SETD2 (Hsa)

Disease: autosomal dominant intellectual developmental disorder 70
An autosomal dominant intellectual developmental disorder characterized by mild global developmental delay, moderately impaired intellectual disability with speech difficulties, and behavioral abnormalities that has material basis in a specific heterozygous missense mutation (R1740Q) in the SETD2 gene on chromosome 3p21.
Identifier: DOID:0061043
Synonyms: MRD70
Parent terms: is a autosomal dominant intellectual developmental disorder
